Organism: Homo sapiens
Source: Enrichr library BioPlex 2017
Set type: proteins that physically interact with the named protein or belong to its complex
Resource: http://bioplex.hms.harvard.edu/

Genes (23):
RAB21 FMN2 UBA6 BCAS3 RAB1B RAB18 PRUNE1 RAB9A GARIN1A RAB1A GDI1 DSTYK LOC81691 RAB5A RAB4A RAB14 RAB5B DMWD DDX19B ATP12A RAB2A TTF2 TBC1D4

Set: RAB2B
